Therapeutic Target Database, clinical trial target

Drugs by highest clinical status
Preregistration: (S)-FLURBIPROFEN (inhibitor)
Phase 3: Lanabecestat (inhibitor); E-2609 (inhibitor); verubecestat (modulator)
Phase 2/3: AZD3293 (modulator); JNJ-54861911 (inhibitor)
Phase 2: LY2886721 (modulator); LY3202626 (inhibitor); R-flurbiprofen (inhibitor)
Phase 1: AZD-3839 (inhibitor); CTS-21166 (inhibitor); HPP-854 (modulator); LY-2811376 (inhibitor); RG7129 (modulator)
Clinical trial: AZ-4217 (inhibitor); oxazine 89 (inhibitor); PMID23981898C11d  (inhibitor); TAK-070 (inhibitor); PMID22911925C2 (inhibitor)
Preclinical: SCH-1359113 (inhibitor)
Terminated: DNP-004089 (inhibitor)
Investigative: Glu-Leu-Asp-Leu-(CHOH-CH2)-Ala-Ala-Glu-Phe (inhibitor); KMI-538 (inhibitor); 4-(2-aminoethyl)-2-cyclohexylphenol (inhibitor); (2S)-2'-methoxy kurarinone (inhibitor); OM00-3 (inhibitor); N-(1-benzylpiperidin-4-yl)-4-sulfanylbutanamide (inhibitor); KMI-172 (inhibitor); PMID23412139C16 (inhibitor); MMI-175 (inhibitor); N~3~-(3-PYRIDIN-3-YLBENZYL)PYRIDINE-2,3-DIAMINE (inhibitor); Eckol (inhibitor); DIECKOL (inhibitor); 5,5-Diphenyl-2-iminohydantoin (inhibitor); N~3~-BENZYLPYRIDINE-2,3-DIAMINE (inhibitor); LEACHIANONE A (inhibitor); TRIPHLOROETHOL A (inhibitor); 6-[2-(1H-INDOL-6-YL)ETHYL]PYRIDIN-2-AMINE (inhibitor); AZ3971 (inhibitor); 7-Phloroethol (inhibitor); KMI-494 (inhibitor); 4-(2-aminoethyl)-2-ethylphenol (inhibitor); KUSHENOL A (inhibitor); KMI-596 (inhibitor); GSK-188909 (inhibitor); PHLOROFUCOFUROECKOL A (inhibitor); 4-(4-FLUOROBENZYL)PIPERIDINE (inhibitor); DIOXINODEHYDROECKOL (inhibitor); PMID21907142CJ (inhibitor); GRL-7234 (inhibitor); Carbocyclic Peptidomimetic (inhibitor); example 2 (WO2013004676) (inhibitor); AP-2243 (inhibitor); KURARINONE (inhibitor); Bis-7-tacrine (inhibitor); (-)-CATECHINGALLATE (inhibitor)

Function: Responsible for the proteolytic processing of the amyloid precursor protein (app). Cleaves at the amino terminus of the a-beta peptide sequence, between residues 671 and 672 of app, leads to the generation and extracellular release of beta-cleaved soluble liquid.
Class: Peptidase
Synonyms: Transmembrane aspartic protease; Beta-site amyloid precursor protein cleaving enzyme; Beta-site AbetaPP-cleaving enzyme; BACE1
Target: Beta-secretase (BACE)
